fatty acid 2-hydroxylase activity
Dictyostelium discoideum, Gene Ontology annotations

Catalysis of the hydroxylation of the C-2 position in a fatty acid. The 2-hydroxylation may occur on free fatty acids or within the fatty acyl chain of a sphingolipid.

Identifier: GO:0080132
Synonyms: fatty acid alpha-hydroxylase activity
Parent terms: is a oxidoreductase activity, acting on paired donors, with incorporation or reduction of molecular oxygen, another compound as one donor, and incorporation of one atom of oxygen
Aspect: molecular function
Evidence codes: IBA biological aspect of ancestor; IEA electronic annotation

Genes annotated directly (1):
- DDB_G0269908 (hypothetical protein): enables, IEA; IBA
